Organism: Mus musculus
Source: miEAA, GO Annotations indirect mature

microRNAs (19):
mmu-miR-10a-5p, mmu-miR-10b-5p, mmu-miR-1195, mmu-miR-1199-5p, mmu-miR-21a-3p, mmu-miR-298-5p, mmu-miR-3064-5p, mmu-miR-3082-5p, mmu-miR-3085-3p, mmu-miR-3089-5p, mmu-miR-338-3p, mmu-miR-339-5p, mmu-miR-363-5p, mmu-miR-706, mmu-miR-709, mmu-miR-759, mmu-miR-7a-1-3p, mmu-miR-7a-2-3p, mmu-miR-876-5p

microRNA set: response to iron(II) ion (GO:0010040)
